Transcription factor: IGF2BP2 (insulin like growth factor 2 mRNA binding protein 2)
Species: Homo sapiens
Database: TransmiR v3, literature

Repressed microRNAs (1):
- hsa-mir-200a: MCF7, Luciferase reporter assay; PMID 29217458
